# negative regulation of intracellular signal transduction

Organism: Homo sapiens
Source: Gene Ontology annotations
Aspect: biological process
Further genes annotated only to more specific terms: 756
Evidence codes: IDA direct assay; IEA electronic annotation; IMP mutant phenotype; ISS sequence or structural similarity

Any process that stops, prevents or reduces the frequency, rate or extent of intracellular signal transduction.

Genes annotated directly (11):
- CTNND1 (catenin delta 1): involved in, IMP (part of endothelial cell; has input LEF1; has input CTNNB1) PMID:20123964
- LILRB4 (leukocyte immunoglobulin like receptor B4): involved in, IDA (has input PTPN6) PMID:9151699
- LYN (LYN proto-oncogene, Src family tyrosine kinase): involved in, ISS
- MIR1-1 (microRNA 1-1): involved in, ISS (occurs in regular ventricular cardiac myocyte; has input NFAT protein)
- MIR138-1 (microRNA 138-1): involved in, IDA (part of negative regulation of osteoblast differentiation; occurs in mesenchymal stem cell of the bone marrow) PMID:21444814
- MIR146A (microRNA 146a): acts upstream of, IDA (occurs in macrophage derived foam cell) PMID:21329689 | involved in, IDA (has input ROCK1; occurs in neural cell) PMID:27221467
- MIR92B (microRNA 92b): acts upstream of, IDA (part of negative regulation of cell migration) PMID:26934001
- SLC8A1 (solute carrier family 8 member A1): acts upstream of or within, ISS (occurs in hippocampal formation; has input CAMK2A)
- SLC8A3 (solute carrier family 8 member A3): acts upstream of or within, ISS (occurs in hippocampal formation; has input CAMK2A)
- SPRED1 (sprouty related EVH1 domain containing 1): involved in, IMP (has input STAT3; has input DYRK1A) PMID:20736167; IEA
- SPRED2 (sprouty related EVH1 domain containing 2): involved in, IMP (has input STAT3; has input DYRK1A) PMID:20736167; IEA

Genes annotated directly: involved in, IEA (9):
HACD3, ITCH, RNF167, WNK2, ZNRF4, SPRED3, WFS1, FLCN, WNK1

Complexes and other annotated entities (1):
- hsa-miR-7-5p: involved in, IDA (has input RELA) PMID:27203220

Identifier: GO:1902532
Synonyms: down regulation of intracellular signal transduction; down regulation of intracellular signaling chain; down-regulation of intracellular signal transduction; down-regulation of intracellular signaling chain; downregulation of intracellular signal transduction; downregulation of intracellular signaling chain
Parent terms: is a negative regulation of signal transduction; is a regulation of intracellular signal transduction
Regulates: negatively regulates intracellular signal transduction
Child terms with annotated genes: negative regulation of TOR signaling (79); negative regulation of intracellular steroid hormone receptor signaling pathway (37); negative regulation of hippo signaling (26); negative regulation of peroxisome proliferator activated receptor signaling pathway (8); negative regulation of cytoplasmic pattern recognition receptor signaling pathway (70); negative regulation of canonical NF-kappaB signal transduction (99); negative regulation of MAPK cascade (163); negative regulation of retinoic acid receptor signaling pathway (7); negative regulation of calcium-mediated signaling (19); negative regulation of small GTPase mediated signal transduction (64); negative regulation of phosphatidylinositol 3-kinase/protein kinase B signal transduction (68); negative regulation of SMAD protein signal transduction (41); negative regulation of stress-activated protein kinase signaling cascade (8); negative regulation of vitamin D receptor signaling pathway (2); negative regulation of protein kinase C signaling (1); negative regulation of nitric oxide-cGMP mediated signal transduction (3); negative regulation of cAMP/PKA signal transduction (30); negative regulation of phospholipase C/protein kinase C signal transduction (4); negative regulation of endoplasmic reticulum unfolded protein response (22); negative regulation of non-canonical NF-kappaB signal transduction (43); negative regulation of signal transduction by p53 class mediator (41); negative regulation of cell cycle checkpoint (7); negative regulation of hypoxia-inducible factor-1alpha signaling pathway (1); negative regulation of SREBP signaling pathway (3); negative regulation of intrinsic apoptotic signaling pathway (103)
